Organism: Mus musculus
Source: Enrichr library MGI Mammalian Phenotype Level 3
Set type: genes associated with a phenotype

Genes (31):
- Pax6 (paired box 6)
- MOS3
- Slc45a2 (solute carrier family 45, member 2)
- Tyr (tyrosinase)
- Mbtps1 (membrane-bound transcription factor peptidase, site 1)
- Pah (phenylalanine hydroxylase)
- Bloc1s4 (biogenesis of lysosomal organelles complex-1, subunit 4, cappuccino)
- MSP4
- Slc24a5 (solute carrier family 24, member 5)
- Vps33a (VPS33A CORVET/HOPS core subunit)
- Smarcc1 (SWI/SNF related BAF chromatin remodeling complex subunit C1)
- wn (white nose)
- Gli3 (GLI-Kruppel family member GLI3)
- Ap3b1 (adaptor-related protein complex 3, beta 1 subunit)
- Mitf (melanogenesis associated transcription factor)
- Lyst (lysosomal trafficking regulator)
- Pcbd1 (pterin 4 alpha carbinolamine dehydratase/dimerization cofactor of hepatocyte nuclear factor 1 alpha (TCF1) 1)
- Atox1 (antioxidant 1 copper chaperone)
- Itgb1 (integrin beta 1 (fibronectin receptor beta))
- Sema3c (sema domain, immunoglobulin domain (Ig), short basic domain, secreted, (semaphorin) 3C)
- DJ
- Tbx19 (T-box 19)
- Atp7b (ATPase, copper transporting, beta polypeptide)
- Erbb3 (erb-b2 receptor tyrosine kinase 3)
- Bcl2 (B cell leukemia/lymphoma 2)
- Sox10 (SRY (sex determining region Y)-box 10)
- Slc31a1 (solute carrier family 31, member 1)
- Rab27a (RAB27A, member RAS oncogene family)
- mwfh (modifier of white forlock hypopigmentation)
- Magoh (mago homolog, exon junction complex core component)
- Kitl (kit ligand)

Set: MP0005408 hypopigmentation
